Disease: Retinal Hemorrhage
Species: Homo sapiens
Database: DisGeNET, all sources
UMLS: C0035317
Class: Disease or Syndrome

Score 0.1 to 0.3 (15):
ABCC6, COL4A1, DNM2, IFNG, MYD88, ENPP1, PRF1, TERC, TERT, IKBKG, TREX1, SBDS, TET2, XYLT1, XYLT2

Score below 0.1, mostly text-mined (1):
- PLXNA2 (plexin A2)
